microRNA set: hsa01100 Metabolic pathways
Species: Homo sapiens
Database: miEAA, miRWalk Pathways mature

microRNAs (256):
hsa-let-7a-3p hsa-let-7a-5p hsa-let-7b-5p hsa-let-7c-3p hsa-let-7c-5p hsa-let-7d hsa-let-7d-5p hsa-let-7e hsa-let-7e-5p hsa-let-7f-1-3p hsa-let-7f-5p hsa-let-7g hsa-let-7g-5p hsa-let-7i hsa-let-7i-5p hsa-miR-1-3p hsa-miR-100-5p hsa-miR-101-3p hsa-miR-103a-2-5p hsa-miR-103a-3p hsa-miR-106a-5p hsa-miR-106b-3p hsa-miR-106b-5p hsa-miR-107 hsa-miR-10a-3p
hsa-miR-10a-5p hsa-miR-10b-5p hsa-miR-1180-3p hsa-miR-122-5p hsa-miR-1225-5p hsa-miR-1226-3p hsa-miR-1226-5p hsa-miR-1229-3p hsa-miR-124-3p hsa-mir-1258 hsa-miR-1258 hsa-miR-125a-3p hsa-miR-125a-5p hsa-miR-125b-2-3p hsa-miR-125b-5p hsa-miR-126-3p hsa-miR-126-5p hsa-miR-1260b hsa-miR-1268a hsa-miR-128-3p hsa-miR-129-5p hsa-miR-1296-5p hsa-miR-1301-3p hsa-miR-1303 hsa-miR-130b-3p
hsa-miR-130b-5p hsa-miR-132-3p hsa-miR-133a-3p hsa-miR-133b hsa-miR-140-3p hsa-miR-140-5p hsa-miR-142-3p hsa-miR-143-3p hsa-miR-145-5p hsa-miR-146a-5p hsa-miR-146b-5p hsa-miR-147b-3p hsa-miR-148a-3p hsa-miR-148a-5p hsa-miR-148b-3p hsa-miR-149-5p hsa-miR-151a-3p hsa-miR-151a-5p hsa-miR-152-3p hsa-miR-155-5p hsa-miR-15a-5p hsa-miR-15b-5p hsa-miR-16-5p hsa-miR-17-3p hsa-miR-17-5p
hsa-miR-181a-5p hsa-miR-181b-5p hsa-miR-181d-5p hsa-miR-182-5p hsa-miR-183-5p hsa-miR-184 hsa-miR-185-5p hsa-miR-186-3p hsa-miR-186-5p hsa-miR-18a-3p hsa-miR-18a-5p hsa-miR-18b-5p hsa-miR-1909-5p hsa-miR-191-5p hsa-miR-1914-3p hsa-miR-192-5p hsa-miR-193a-3p hsa-miR-193b-3p hsa-miR-194-5p hsa-miR-195-5p hsa-miR-196a-5p hsa-miR-196b-5p hsa-miR-197-3p hsa-miR-199a-3p hsa-miR-19a-3p
hsa-miR-19b-3p hsa-miR-204-5p hsa-miR-205-5p hsa-miR-20a-3p hsa-miR-20a-5p hsa-miR-21-5p hsa-miR-210-3p hsa-miR-2110 hsa-miR-214-3p hsa-miR-215-5p hsa-miR-218-5p hsa-miR-22-3p hsa-miR-221-3p hsa-miR-222-3p hsa-miR-224-5p hsa-miR-23a-3p hsa-miR-23b-3p hsa-miR-23b-5p hsa-miR-24-3p hsa-miR-25-3p hsa-miR-26a-5p hsa-miR-26b-5p hsa-miR-27a-3p hsa-miR-27b-3p hsa-miR-28-3p
hsa-miR-28-5p hsa-miR-296-3p hsa-miR-29a-3p hsa-miR-29b-2-5p hsa-miR-29b-3p hsa-miR-29c-3p hsa-miR-301a-3p hsa-miR-301b-3p hsa-miR-30a-3p hsa-miR-30a-5p hsa-miR-30b-5p hsa-miR-30c-2-3p hsa-miR-30c-5p hsa-miR-30d-5p hsa-miR-30e-3p hsa-miR-30e-5p hsa-miR-31-3p hsa-miR-31-5p hsa-miR-3157-5p hsa-miR-3176 hsa-miR-3177-3p hsa-miR-3181 hsa-miR-3187-3p hsa-miR-32-5p hsa-miR-3200-3p
hsa-miR-320a-3p hsa-miR-320b hsa-miR-320c hsa-miR-320e hsa-miR-324-3p hsa-miR-324-5p hsa-miR-326 hsa-miR-328-3p hsa-miR-330-3p hsa-miR-330-5p hsa-miR-331-3p hsa-miR-335-5p hsa-miR-338-3p hsa-miR-339-3p hsa-miR-339-5p hsa-miR-33a-5p hsa-miR-33b-5p hsa-miR-340-3p hsa-miR-340-5p hsa-miR-342-3p hsa-miR-342-5p hsa-miR-346 hsa-miR-34a-5p hsa-miR-361-5p hsa-miR-3615
hsa-miR-3619-5p hsa-miR-365a-3p hsa-miR-369-5p hsa-miR-373-3p hsa-miR-374a-3p hsa-miR-374b-5p hsa-miR-375-3p hsa-miR-376a-5p hsa-miR-378a-3p hsa-miR-378a-5p hsa-miR-421 hsa-miR-422a hsa-miR-423-3p hsa-miR-423-5p hsa-miR-425-3p hsa-miR-425-5p hsa-miR-4326 hsa-miR-449c-5p hsa-miR-450b-5p hsa-miR-454-3p hsa-miR-455-3p hsa-miR-455-5p hsa-miR-484 hsa-miR-488-3p hsa-miR-488-5p
hsa-miR-497-5p hsa-miR-500a-5p hsa-miR-501-5p hsa-miR-502-3p hsa-miR-503-5p hsa-miR-504-5p hsa-miR-505-3p hsa-miR-505-5p hsa-miR-520a-3p hsa-miR-520b-3p hsa-miR-520e-3p hsa-miR-550a-5p hsa-miR-589-5p hsa-miR-590-3p hsa-miR-615-3p hsa-miR-616-3p hsa-miR-618 hsa-miR-629-3p hsa-miR-629-5p hsa-miR-632 hsa-miR-644a hsa-miR-652-3p hsa-miR-671-3p hsa-miR-671-5p hsa-miR-7-1-3p
hsa-miR-7-5p hsa-miR-708-5p hsa-miR-744-3p hsa-miR-744-5p hsa-miR-760 hsa-miR-762 hsa-miR-766-3p hsa-miR-769-3p hsa-miR-769-5p hsa-miR-874-3p hsa-miR-877-3p hsa-miR-877-5p hsa-miR-887-3p hsa-miR-9-5p hsa-miR-92a-3p hsa-miR-92b-3p hsa-miR-92b-5p hsa-miR-93-3p hsa-miR-93-5p hsa-miR-935 hsa-miR-937-3p hsa-miR-939-5p hsa-miR-940 hsa-miR-941 hsa-miR-942-5p
hsa-miR-96-5p hsa-miR-98-5p hsa-miR-99a-3p hsa-miR-99a-5p hsa-miR-99b-3p hsa-miR-99b-5p
